Organism: Mus musculus
Source: miEAA, miRWalk GO mature

microRNAs (5):
mmu-miR-297a-5p, mmu-miR-15a-5p, mmu-miR-340-5p, mmu-mir-29a, mmu-miR-425-5p

microRNA set: GO0043125 erbb 3 class receptor binding
